Organism: Homo sapiens
Source: Harmonizome dataset CTD Gene-Disease Associations
Set type: disease
Association: gene-disease associations by manual literature curation
Measurement: association by literature curation

Genes (668):
CAT, TBXA2R, FGA, DAB2IP, THBD, MERTK, XDH, MTHFR, PLAU, PLAT, TNF, MAPK3, MAPK1, ABCB1, CASP3, CYP3A4, TP53, VEGFA, FOS, IL6, AKT1, JUN, SOD1, BCL2, PRL,
CCL2, FAS, MAPK8, IL1B, RELA, BAX, CDKN1A, TGFB1, IFNG, CDKN1B, NOS2, FGF2, F2, SOD2, NR1I2, EGR1, MCL1, MYC, CYCS, CEBPA, SLC22A2, F2R, TAGLN, PTGS2, MPO,
NR3C1, CYP2C19, FASLG, VCAM1, RB1, CYP2C9, NOS3, THBS1, ADCY7, ABCG2, NPPB, CTNNB1, CYP3A5, SPP1, CCND3, CASP7, CCND1, NFKB1, FSHB, PARP1, CYP2D6, HMOX1, F3, ATF3, AGT,
MAPK14, BAD, CCNB1, IL10, C3, IGFBP4, WIPI1, CYP1A2, SERPINE1, GSK3B, STAT3, LHB, MMP9, MUC1, ALB, NFATC3, IGF1, FHL1, BCL2L1, NFKBIA, MKI67, HSPA8, GSTP1, NUPR1, SGK1,
ABCC2, EGFR, G6PD, ABCC3, FCGR2B, LCN2, HGF, PROC, BDNF, EMP3, CYP2C8, ABCC1, SREBF1, PCNA, LY6E, CALR, CDK4, IL2, CXCL8, EPO, REN, BIRC5, RGS10, PSAP, VLDLR,
CCNA2, TNC, THY1, CDK2, GAD1, G0S2, MMP2, IL4, CASP9, MGP, NAMPT, TOP2A, CCL11, ZEB1, ERBB2, HMGCS1, FCGR2A, FSCN1, CTSL, CASP8, DES, NME1, COL1A2, PALLD, STAT2,
CAPN2, POR, TGFBR2, CXCL10, ABCC4, PLA2G4A, TNFSF11, LDHA, ACTA2, GADD45A, STMN1, CYP1A1, HSD11B2, IGFBP3, CCL3, SERPINH1, HSPD1, CYP2B6, SATB1, COMT, BIRC3, ICAM1, DEPP1, LMCD1, SERPINA3,
COL1A1, ASNS, PIM1, TCP1, TPI1, RRM2, CCN1, SRXN1, CRP, MAPKAPK2, MMP1, ADAM17, C1QA, GPX3, ZFP36L1, NCOA1, IL5, MAOA, FOXO1, TSC22D3, CREB1, TFPI, ALDOA, PGR, STAT1,
CITED2, COL6A3, XRCC5, CLU, NRP1, UBE2C, CCND2, ATF5, IL1A, B4GALT1, EEF2, MAPT, BTG2, SP1, KCNH2, ALCAM, ID2, DNAJB1, OXT, SLC2A3, CAV1, EDN1, ODC1, CD40LG, OAT,
IRF7, ALOX5AP, PROS1, FOSL1, HPCAL1, VGF, TYMP, AVP, EGR2, CTSK, ACP5, GATA4, DDIT3, IGFBP5, GLRX, PDGFA, CASP1, MYB, CD86, CFB, RIPOR2, TYMS, PDGFB, EGF, EMP1,
MAP3K1, HSPH1, HPN, NPY1R, RGS2, CDK5, TAT, NFE2L2, PENK, ERBB3, RBPMS, CDC20, SERPINC1, GPNMB, PLG, LDLR, KRT18, COL4A1, IL12B, PRKACB, CD8A, ABCB11, BUB3, INHBE, NCOA2,
CCL21, BIRC2, SLC7A11, CSF1, HTR2C, TUBB2B, TPD52, CAMK4, PSMB2, RAB31, MAP2K1, LTF, CD38, CRH, APP, OLFML3, DYNLL1, CYP1B1, DCN, WAS, KRT8, CSF3, CCN2, MDK, ESR1,
CTSH, PA2G4, UBXN4, CD36, ACKR3, NQO1, FADD, PPARG, GPX1, H2AX, PSMA1, SLC2A4, CDK1, CCL5, CCNG2, UNG, RFTN1, APOE, PSMB3, GJA1, VDR, HSP90B1, AR, IGFBP2, VIM,
CD3G, SERPING1, CSK, SMAD2, CKB, HDAC1, KLF4, TFRC, GSN, SLC1A2, HMGB2, RETREG1, CYP19A1, CEBPB, TAFA5, LCK, ASAH1, ADD3, E2F1, UQCRFS1, BPTF, XIAP, GAMT, SLC25A4, TRIB3,
DNAJB9, CTSB, LSS, KRT17, TIMP1, NHERF1, GNAT1, MCM2, ATF4, DUSP1, RUNX1, MAP2K3, SERPINE2, RELN, HPGD, LMNA, MDM2, MYBL2, RPA3, RHOBTB3, HSPE1, BCAT1, S100A11, FASN, PPP1R2,
DDIT4, INHBA, LPL, MMP3, DBP, FAM107A, FKBP5, FHL2, IDH2, LEF1, TRAF5, HSP90AA1, POLD4, WNT5A, LAMC2, EZH2, BMP4, ABCB4, CXCL12, CCNE1, C1QB, CP, AP1S1, HNRNPAB, FLOT1,
AKAP12, SDC1, RORA, HSPA5, STX16, MTHFD2, TJP1, SLC12A3, CCL7, TAP1, NR0B2, S100A9, MIF, NREP, RBP4, ISG15, IGFBP6, GSR, PHC2, COL18A1, FBN1, BSCL2, LTBR, CSE1L, HBEGF,
CASP2, PDGFRB, RGS4, CD74, EI24, TYROBP, CST3, SLC1A3, ATP2A2, BNIP3, GSTM1, PTGDS, EVI2A, NFE2L1, ABHD2, UBE2L6, CSF2, FN1, PDIA4, UGCG, PRKCB, MAOB, EMP2, SKAP2, BCL6,
TNFRSF11B, TNFRSF1A, IL15RA, HERPUD1, CA12, CD4, GCLC, ANXA2, BBC3, ADM, ABHD4, MXI1, PPIB, HSPB6, ACSS2, RAC1, CHUK, CD55, TMPO, CD68, ERBB4, OGA, SPSB1, GAS6, INS,
FOSL2, CDC25A, FABP1, CCNG1, CDKN2A, BCL2L11, DKK1, MAP2K2, DUSP2, ARHGDIB, UBL3, ANKRD28, IFI30, MOK, RBMS3, ACSL1, NR1D1, CFTR, GATA3, IER3, CFLAR, DLAT, KAT2B, STOM, GAPDH,
SIGMAR1, DNMT1, IRS1, PON1, APOA1, TXNIP, JAG1, GRN, NUSAP1, PHGDH, P4HB, FGFR3, AMFR, ARHGAP45, LSP1, SRGN, TRIM2, CCNB2, CXCR6, MARCKS, CDC42, CAMK2A, MGST1, RAMP2, HNRNPH1,
PSMA5, MAP2K6, PDK1, CEBPZ, SLCO4C1, DNAJB4, KMT2A, PPP1R10, NPPA, EDNRB, INSIG1, F8, HPSE, IL1RN, HSPA1B, FABP3, PTGES, FST, TGFB2, BAK1, IRF9, ACO2, BUB1B, PDLIM7, RAMP1,
NPTN, EIF4EBP1, LAMA3, CYP2S1, MUCL1, SERPINB2, SLC11A2, E2F2, CXCL5, TNFRSF10A, SLC22A5, IFITM1, PLK1, ASPH, PSMC2, NUS1, ATP1A1, PCK1, KLF9, GHR, GAD2, IGFBP7, ADIPOQ, CYP2E1, SKI,
EPAS1, BTG3, S100A6, TRAF2, SH3BGRL3, PDE4B, ENPP2, LAMP2, NR2F1, TOB1, BTG1, BHLHE40, MGMT, LAT, TRIM25, LUM, NINJ1, FBLN1, SRM, ACTB, HSPA4, ATF2, HSPA1A, TNFSF10, GRIA2,
CALB1, SFRP2, PDGFRA, RAD17, PRKCSH, HSPB3, NUDC, COPE, GFI1, CD14, PRKG1, CYP27B1, NCOA3, PSMA4, MSMO1, IGF1R, CAMK2B, PTPRC, FMO5, PSMB9, FMOD, FDPS, MCM6, UBE2J1, AURKA,
AVPR1A, GEM, S100P, TNFSF9, TMSB10, CTSD, CDH2, FNDC4, SQSTM1, MR1, LMO4, TFPI2, BID, CDKN1C, CYP7A1, AIFM1, MBP, DBH, MAPK9, RHOB, PPP2CA, NFAT5, NOL3, PTMA, NAP1L1,
TNFRSF10B, SNRPB, NPHS2, PCCB, PRLR, ITGB7, HELB, BCL3, AQP1, ALAS1, AQP3, KLK3, APOD, STK38, RBM24, MFN2, SRI, NR1I3

Gene set: Pulmonary Embolism
An artery disease characterized by a blockage of the main artery of the lung or one of its branches by a substance that has travelled from elsewhere in the body, e.g. a blood clot. (Human Disease Ontology, DOID_9477)
Link: http://ctdbase.org/detail.go?type=disease&acc=MESH:D011655
